# Clemastinum

Organism: Homo sapiens
Source: DSigDB
Evidence: PubChem bioassay activity

Targets (3):
- DRD1 (dopamine receptor D1): Potency 12.5893 uM
- ATXN2 (ataxin 2): Potency 12.5893 uM
- MTOR (mechanistic target of rapamycin kinase): Potency 14.6892 uM
